# modification of postsynaptic actin cytoskeleton

Organism: Homo sapiens
Source: SynGO

Annotated genes (10):
- CABP1 (calcium binding protein 1): PMID 29478916 (cultneuron, hires, confocal, field, fret, knockout, rnai, overexpression)
- CFL1 (cofilin 1): PMID 16025109 (intacttissue, patchclamp, antagonist)
- CTNNA2 (catenin alpha 2): PMID 15034585 (cultneuron, confocal, knockout, overexpression)
- CTTN (cortactin): PMID 14684878 (cultneuron, confocal, rnai, overexpression); PMID 14684878 (cultneuron, confocal, rnai, overexpression, antibody)
- ITPKA (inositol-trisphosphate 3-kinase A): PMID 19890013 (intacttissue, cultneuron, nonneuron, confocal, field, wb, ip, rnai, overexpression, antibody)
- PFN1 (profilin 1): PMID 26951674 (cultneuron, confocal, frap, patchclamp, rnai)
- PFN2 (profilin 2): PMID 26951674 (cultneuron, confocal, frap, patchclamp, rnai)
- SPTB (spectrin beta, erythrocytic): PMID 21297961 (intacttissue, confocal, patchclamp, overexpression, antibody)
- WASF1 (WASP family member 1): PMID 16862120 (intacttissue, cultneuron, cellfree, confocal, ip, knockout, rnai, overexpression)
- WASF3 (WASP family member 3): PMID 16190876 (cultneuron, nonneuron, confocal, overexpression)

GO term: GO:0098885
